Gene set: PMC3470785-NIHMS377161-supplement-12.pdf-902-RBAK RBAK
Species: Homo sapiens
Database: Enrichr library Rummagene transcription factors
Study: PMC3470785
Set type: gene sets mined from supplementary tables of open-access papers
Resource: https://rummagene.com/

Genes (26):
SVEP1, ZNF777, SYNRG, PDE5A, KDM1B, PELO, PLXNA3, JPH2, PDPK1, KCTD18, LHX4, GATA4, SNX13, LACC1, KLF11, WDR62, PDPK2P, LRRN4, SSTR3, PROSER3, TC2N, ADPRHL1, ADAMTS19, ATP6V0D2, SEPSECS,
SH2D1B
